# CLOBENPROPIT

Organism: Homo sapiens
Source: Probes & Drugs

Targets (14):
- ADRA2A (adrenoceptor alpha 2A): biochemical pActivity 7.76
- ADRA2C (adrenoceptor alpha 2C): biochemical pActivity 7.8
- CYP1A2 (cytochrome P450 family 1 subfamily A member 2): biochemical pActivity 4.8
- CYP2C19 (cytochrome P450 family 2 subfamily C member 19): biochemical pActivity 4.8
- CYP2C9 (cytochrome P450 family 2 subfamily C member 9): biochemical pActivity 4.9
- CYP2D6 (cytochrome P450 family 2 subfamily D member 6 (gene/pseudogene)): biochemical pActivity 4.9
- CYP3A4 (cytochrome P450 family 3 subfamily A member 4): biochemical pActivity 5.8
- HRH1 (histamine receptor H1): antagonist; biochemical pActivity 5.6
- HRH2 (histamine receptor H2): antagonist; biochemical pActivity 5.2
- HRH3 (histamine receptor H3): antagonist; biochemical pActivity 8.91; cellular pActivity 9.0
- HRH4 (histamine receptor H4): partial agonist; biochemical pActivity 7.85; cellular pActivity 8.0
- HTR3A (5-hydroxytryptamine receptor 3A): biochemical pActivity 8.13
- LEF: biochemical pActivity 4.8
- TP53 (tumor protein p53): biochemical pActivity 4.7
